Organism: Homo sapiens
Source: DisGeNET, all sources
Class: Disease or Syndrome

Score 0.3 or more (25):
- GJB2 (gap junction protein beta 2)
- SLC26A4 (solute carrier family 26 member 4)
- MYH9 (myosin heavy chain 9)
- GJB3 (gap junction protein beta 3)
- TMC1 (transmembrane channel like 1)
- LHX3 (LIM homeobox 3)
- COL2A1 (collagen type II alpha 1 chain)
- COL11A2 (collagen type XI alpha 2 chain)
- LRP2 (LDL receptor related protein 2)
- SOX2 (SRY-box transcription factor 2)
- ACTB (actin beta)
- COL9A1 (collagen type IX alpha 1 chain)
- FGF3 (fibroblast growth factor 3)
- IRX5 (iroquois homeobox 5)
- RNF13 (ring finger protein 13)
- DMXL2 (Dmx like 2)
- ABHD12 (abhydrolase domain containing 12, lysophospholipase)
- EDNRB (endothelin receptor type B)
- KCNJ10 (potassium inwardly rectifying channel subfamily J member 10)
- EIF3F (eukaryotic translation initiation factor 3 subunit F)
- FADD (Fas associated via death domain)
- RIPOR2 (RHO family interacting cell polarization regulator 2)
- YME1L1 (YME1 like 1 ATPase)
- GLIS3 (GLIS family zinc finger 3)
- LRTOMT (leucine rich transmembrane and O-methyltransferase domain containing)

Score 0.1 to 0.3 (612):
PTGDS SLITRK6 ATP1A1 ATP1B1 ATP6V1B1 CAT COCH EYA4 PRPS1 SLC12A2 SOD2 WFS1 BSND GJB6 SLC7A8 IGF1 OPA1 TECTA ATP1A3 GATA3 MYH6 USH2A OTOF MYO15A GIPC3
BCS1L CLCNKB DIAPH1 NR4A2 MYO7A SOX10 HARS2 COQ6 SLC4A11 NLRP3 STRC COL4A5 GATA2 KARS1 MT-TS1 PMP22 PTPN11 USH1C BCAP31 CEP250 CDH23 TMPRSS3 RERE BTD COL11A1
COX8A DLX5 DNMT1 ERCC2 FGFR1 FGFR3 GFER GJA1 LMNA LMX1A MITF MT-CO2 NDP PAX3 PEX1 POLG PRKCB RAF1 RPE65 SIX1 TFAP2A THRB CLRN1 KDM6A XPA
KMT2D TP63 HOMER2 ZMPSTE24 GRAP SMPX NIPBL WHRN MRPS2 PTRH2 FKBP14 CHD7 IARS2 TBC1D24 TRPV4 PCDH15 SLC52A2 PDZD7 GRHL2 PNPT1 TBL1Y SLC52A3 OTOA VPS13B AFG2A
SLC17A8 ILDR1 PCARE AARS1 ABCA4 ACOX1 ACTC1 ACTN2 ACVR1 ACY1 AHR FAS AQP4 ARHGDIA ARL3 ASAH1 ASCL1 ATP1A2 ATP6V1B2 ATP6AP1 ATRX BBS2 CCND1 BCR BMP4
BRAF BTK CA4 CACNA1A CD151 CDC42 CHAT CHN1 CKMT1B ERCC8 CLCNKA CNGB1 CNGA1 COL4A3 COL9A2 COL9A3 COL13A1 COX6B1 COX10 COX15 CRKL CRX CRYAB CRYM CTLA4
DAB1 DCC DDB2 DES DGUOK DHCR7 DLX6 DMD DMP1 DNASE1L3 DSG2 DUSP6 ECE1 TYMP ECHS1 EDN3 EFNB1 ELN ERCC1 ERCC3 ERCC4 ERCC5 ERCC6 ESRRB MECOM
EYA1 FBN1 FKTN GPC4 FGF8 FGFR2 FHL2 FOXC1 FOXI1 FOXE3 FLNA FLNB FRG1 GAB1 GABRD GALE GDNF GLA GLI3 GNAS GTF2I GUCA1B GUCY2D HSD17B10 HARS1
HLA-DPA1 HLA-DPB1 HOXA1 HOXA11 HOXB1 HSD17B4 IDH3A IDH3B IDUA IGBP1 IMPDH1 ANOS1 KCNH1 KRAS LAMA4 LIMK1 LMX1B LORICRIN LRP4 LRP5 MAF MAK MAN2B1 MEOX1 MET
MGAT2 KITLG KMT2A MPZ MT-ATP6 MT-CO1 MT-CO3 MT-ND1 MT-ND2 MT-ND3 MT-ND4 MT-ND5 MT-ND6 MT-TE MT-TF MT-TH MT-TI MT-TK MT-TL1 MT-TN MT-TP MT-TQ MT-TS2 MT-TV MT-TW
MYBPC3 MYH7 MYO9A NAGA NDUFA1 NDUFA6 NDUFB3 NDUFB9 NDUFB10 NDUFS1 NDUFS2 NDUFS3 NDUFV1 NDUFS4 NDUFS6 NDUFS8 NDUFV2 NEK2 NEU1 NF2 NOTCH3 NRAS NRL NRTN TNFRSF11B
SIX6 OTX2 PAX2 PCNT PDE6A PDE6G PDE6B PDGFRB PDK3 ENPP1 PEX6 PEX7 PEX10 PEX12 PEX13 PEX14 PGM3 PHYH PIK3R1 PLN POLD1 POLR2F MAPK1 MAP2K1 DNAJC3
PRTN3 PSEN1 PSEN2 PEX19 PEX2 PEX5 ALDH18A1 RAC1 RAD21 RAP1A RAP1B RASA2 RBP3 PRPH2 REST RET RFC1 RFC2 RGR RHO RIT1 RLBP1 ROM1 RP9 RP1
RP2 RPGR RPL10 RPS6KA3 RRAS SAG SALL1 SCN1A SCN5A SCO1 SDHA SGCD SKI SLC18A3 SLC25A1 SNAI2 SNAP25 SOS1 SOS2 SOX3 STXBP1 SURF1 VAMP1 TACR3 MAP3K7
TAFAZZIN NKX2-1 TMPO TNNC1 TNNI3 TNNT2 TOP3A TPM1 TTN TUB TULP1 TWIST1 TYR SLC35A2 VCL VHL BEST1 CLIP2 WNT10B XPC MOGS SEM1 CSRP3 AAAS IFT88
GDF5 LZTR1 SMC1A FZD4 OFD1 PEX3 KCNAB2 CDC14A TCAP CASK DCHS1 CD164 PEX11B SUCLA2 HESX1 FGF17 PROM1 ST3GAL5 SGPL1 AP1S2 PHOX2B BTRC TAF1A BAZ1B SMC3
PRPF4 PRPF3 AIFM1 LRAT NOG S1PR2 SNAP29 LONP1 PLAA HS6ST1 PEX16 CYP7B1 BAG3 GTF2IRD1 IFT140 DHX38 PTDSS1 OSBPL2 ARNT2 MFN2 MAFB RBM8A AMMECR1 MED12 NR2E3
DNM1L ABCC9 TOPORS SEMA3A YAP1 MERTK COG5 CAP2 SEMA3C CIB2 NEBL SPTLC1 SLC19A2 TXNRD2 PRPF8 EBP STAG2 PNPLA6 PRSS23 PRDM5 LDB3 MRAS DOLK FASTKD2 ARSG
CNOT1 SNRNP200 POGZ PPIP5K2 SMCHD1 ARHGEF18 EXOSC2 CRB1 HAAO SLC39A14 KAT6B CLDN14 ARL2BP FLRT3 PRPF6 FSCN2 NDUFAF3 NSMF PRPF31 IFT172 PTPN22 TBL2 ANKRD1 COQ2 NDUFAF4
GMPPB GMPPA SCAPER RRM2B ATP6V0A4 IMPG2 TBX22 SOST MLXIPL ABHD5 NDUFAF1 TACO1 TIMMDC1 MBTPS2 DCDC2 SUFU RAB23 MAP3K20 CLIC5 TSPEAR TMCO1 NDUFB11 IL17RD AHI1 BCOR
SETD5 SLC29A3 FOXRED1 POMGNT1 PIGV PEX26 WDR11 SPATA7 VPS11 KIZ TMEM126B HDAC8 KLHL7 ANKH DIABLO TWNK PNPLA2 GJC2 SALL4 PRR12 ARID1B HACE1 KIAA1549 GBA2 SLC7A14
EPG5 GATAD1 NLRC4 EPS15L1 SLC5A7 AGBL5 PROK2 TRAPPC11 ELMO2 PRDM16 PERP XYLT2 SEMA4A ROBO3 FTO ALG12 NDUFAF5 FAT4 PPCS ZNF408 DHDDS DCAF17 NUBPL SLC44A4 DIAPH3
SBF2 SPRY4 ESPN ADGRV1 ARL6 CEP78 FAM161A COA8 COL25A1 ZNF469 KISS1R MYPN LOXL3 SERAC1 COX14 NEXN NLRP12 RFT1 NDUFAF2 CDHR1 REEP6 PRRT2 COX20 CATSPER2 TTC8
USH1G TMEM132E SPNS2 MICOS13 NDUFA11 SYT2 PROKR2 TANGO2 ZNF513 HGSNAT A2ML1 RDH12 CCBE1 AQP4-AS1 CCDC50 CFAP418 TRPV3 UBR1 SEMA3D RBM20 CCDC141 SUMF1 TPRN EYS NDUFS7
KIF7 CERKL SLC26A5 AGRN CEACAM16 FEZF1 MIR96 CISD2 PJVK PRCD PET100 DUX4

Score below 0.1, mostly text-mined (146):
- KCNQ4 (potassium voltage-gated channel subfamily Q member 4)
- MYO6 (myosin VI)
- GSDME (gasdermin E)
- MPZL2 (myelin protein zero like 2)
- KCNQ1 (potassium voltage-gated channel subfamily Q member 1)
- MYO1A (myosin IA)
- GPSM2 (G protein signaling modulator 2)
- OTOGL (otogelin like)
- ATOH1 (atonal bHLH transcription factor 1)
- F11 (coagulation factor XI)
- GH1 (growth hormone 1)
- GJB1 (gap junction protein beta 1)
- MYH2 (myosin heavy chain 2)
- MYO1C (myosin IC)
- SERPINB6 (serpin family B member 6)
- TBL1X (transducin beta like 1 X-linked)
- CDK5RAP2 (CDK5 regulatory subunit associated protein 2)
- PTCRA (pre T cell antigen receptor alpha)
- ABR (ABR activator of RhoGEF and GTPase)
- ACADVL (acyl-CoA dehydrogenase very long chain)
- ACTG1 (actin gamma 1)
- ADCYAP1 (adenylate cyclase activating polypeptide 1)
- ADRA1A (adrenoceptor alpha 1A)
- ADRA2B (adrenoceptor alpha 2B)
- JAG1 (jagged canonical Notch ligand 1)
- AK2 (adenylate kinase 2)
- ABCD1 (ATP binding cassette subfamily D member 1)
- APOE (apolipoprotein E)
- AQP2 (aquaporin 2)
- ATP2B2 (ATPase plasma membrane Ca2+ transporting 2)
- B2M (beta-2-microglobulin)
- BDNF (brain derived neurotrophic factor)
- BRS3 (bombesin receptor subtype 3)
- RUNX2 (RUNX family transcription factor 2)
- CDKN1C (cyclin dependent kinase inhibitor 1C)
- CDKN2A (cyclin dependent kinase inhibitor 2A)
- CDKN2D (cyclin dependent kinase inhibitor 2D)
- COL4A4 (collagen type IV alpha 4 chain)
- TIMM8A (translocase of inner mitochondrial membrane 8A)
- DFNX3 (deafness, X-linked 3)
- DFNB20 (deafness, autosomal recessive 20)
- ATN1 (atrophin 1)
- EDNRA (endothelin receptor type A)
- EPHA2 (EPH receptor A2)
- F5 (coagulation factor V)
- F9 (coagulation factor IX)
- FGF2 (fibroblast growth factor 2)
- FOXF2 (forkhead box F2)
- MLANA (melan-A)
- GLRX (glutaredoxin)
- GPR42 (G protein-coupled receptor 42)
- GRM7 (glutamate metabotropic receptor 7)
- GSTM1 (glutathione S-transferase mu 1)
- GSTM2 (glutathione S-transferase mu 2)
- HGF (hepatocyte growth factor)
- HLA-DQB1 (major histocompatibility complex, class II, DQ beta 1)
- HLA-DRB1 (major histocompatibility complex, class II, DR beta 1)
- HPT (hypoparathyroidism)
- IL1B (interleukin 1 beta)
- KCNE1 (potassium voltage-gated channel subfamily E regulatory subunit 1)
- KIT (KIT proto-oncogene, receptor tyrosine kinase)
- LGALS1 (galectin 1)
- MMP3 (matrix metallopeptidase 3)
- MTHFR (methylenetetrahydrofolate reductase)
- MYO1F (myosin IF)
- NEUROD1 (neuronal differentiation 1)
- NEUROG1 (neurogenin 1)
- NFATC4 (nuclear factor of activated T cells 4)
- NFKB1 (nuclear factor kappa B subunit 1)
- NGF (nerve growth factor)
- NOS3 (nitric oxide synthase 3)
- NT5E (5'-nucleotidase ecto)
- NTF3 (neurotrophin 3)
- GPR143 (G protein-coupled receptor 143)
- OGDH (oxoglutarate dehydrogenase)
- POU3F4 (POU class 3 homeobox 4)
- POU4F3 (POU class 4 homeobox 3)
- PRL (prolactin)
- PTGS2 (prostaglandin-endoperoxide synthase 2)
- PTN (pleiotrophin)
- RDX (radixin)
- REG1A (regenerating family member 1 alpha)
- RFX1 (regulatory factor X1)
- RFX3 (regulatory factor X3)
- SDHD (succinate dehydrogenase complex subunit D)
- SLC4A1 (solute carrier family 4 member 1 (Diego blood group))
- SLC6A8 (solute carrier family 6 member 8)
- SLC9A1 (solute carrier family 9 member A1)
- SNRPD1 (small nuclear ribonucleoprotein D1 polypeptide)
- SSTR4 (somatostatin receptor 4)
- CDKL5 (cyclin dependent kinase like 5)
- TRBV20OR9-2 (T cell receptor beta variable 20/OR9-2 (non-functional))
- TFAP2B (transcription factor AP-2 beta)
- THOP1 (thimet oligopeptidase 1)
- TK2 (thymidine kinase 2)
- TNF (tumor necrosis factor)
- TUBB2A (tubulin beta 2A class IIa)
- UVRAG (UV radiation resistance associated)
- VWF (von Willebrand factor)
- PDE5A (phosphodiesterase 5A)
- RIPK1 (receptor interacting serine/threonine kinase 1)
- CLDN9 (claudin 9)
- LPAR2 (lysophosphatidic acid receptor 2)
- MSC (musculin)
- TGM5 (transglutaminase 5)
- NTN1 (netrin 1)
- SCO2 (synthesis of cytochrome C oxidase 2)
- TSFM (Ts translation elongation factor, mitochondrial)
- AKR1A1 (aldo-keto reductase family 1 member A1)
- NOP56 (NOP56 ribonucleoprotein)
- CXCR6 (C-X-C motif chemokine receptor 6)
- CKAP4 (cytoskeleton associated protein 4)
- IMMT (inner membrane mitochondrial protein)
- IKZF2 (IKAROS family zinc finger 2)
- LARS2 (leucyl-tRNA synthetase 2, mitochondrial)
- TRS-AGA2-3 (tRNA-Ser (anticodon AGA) 2-3)
- COG4 (component of oligomeric golgi complex 4)
- SERGEF (secretion regulating guanine nucleotide exchange factor)
- EHF (ETS homologous factor)
- DESI1 (desumoylating isopeptidase 1)
- IL23A (interleukin 23 subunit alpha)
- MYO3A (myosin IIIA)
- ESRP1 (epithelial splicing regulatory protein 1)
- ANO1 (anoctamin 1)
- MEPE (matrix extracellular phosphoglycoprotein)
- ACKR3 (atypical chemokine receptor 3)
- LDAH (lipid droplet associated hydrolase)
- NPL (N-acetylneuraminate pyruvate lyase)
- CHRDL1 (chordin like 1)
- MARS2 (methionyl-tRNA synthetase 2, mitochondrial)
- RBM45 (RNA binding motif protein 45)
- SLCO6A1 (solute carrier organic anion transporter family member 6A1)
- B3GALNT2 (beta-1,3-N-acetylgalactosaminyltransferase 2)
- SLC35G1 (solute carrier family 35 member G1)
- TMTC2 (transmembrane O-mannosyltransferase targeting cadherins 2)
- KLHDC8B (kelch domain containing 8B)
- TMIE (transmembrane inner ear)
- H19 (H19 imprinted maternally expressed transcript)
- DFNA42 (deafness, autosomal dominant 42)
- GSTK1 (glutathione S-transferase kappa 1)
- DFNB40 (deafness, autosomal recessive 40)
- GRXCR1 (glutaredoxin and cysteine rich domain containing 1)
- DFNA54 (deafness, autosomal dominant 54)
- LINC00273 (long independently transcribed non-coding RNA 273)
- MTCO2P12 (MT-CO2 pseudogene 12)
- H3P13 (H3 histone pseudogene 13)

Disease: Sensorineural Hearing Loss (disorder)
UMLS: C0018784
